ionotropic glutamate receptor signaling pathway
Danio rerio, Gene Ontology annotations

The series of molecular signals initiated by glutamate binding to a glutamate receptor on the surface of the target cell, followed by the movement of ions through a channel in the receptor complex, and ending with the regulation of a downstream cellular process, e.g. transcription.

Identifier: GO:0035235
Synonyms: ionotropic glutamate receptor signalling pathway
Parent terms: is a glutamate receptor signaling pathway; is a ligand-gated ion channel signaling pathway
Aspect: biological process
Evidence codes: IBA biological aspect of ancestor; IEA electronic annotation; ISS sequence or structural similarity

Genes annotated directly (4):
- grin1b (glutamate ionotropic receptor NMDA type subunit 1b): involved in, IBA
- grin3ba (glutamate ionotropic receptor NMDA type subunit 3B a): involved in, IBA
- cpeb4a (cytoplasmic polyadenylation element binding protein 4a): involved in, ISS
- grin3bb (glutamate ionotropic receptor NMDA type subunit 3B b): involved in, IBA

Genes annotated directly: involved in, IEA (24):
- gria2a (glutamate ionotropic receptor AMPA type subunit 2a)
- gria3b (glutamate ionotropic receptor AMPA type subunit 3b)
- grid1a (glutamate ionotropic receptor delta type subunit 1a)
- grid1b (glutamate ionotropic receptor delta type subunit 1b)
- grid2 (glutamate ionotropic receptor delta type subunit 2)
- grik1a (glutamate ionotropic receptor kainate type subunit 1a)
- grik1b (glutamate ionotropic receptor kainate type subunit 1b)
- grik2 (glutamate ionotropic receptor kainate type subunit 2)
- grik3 (glutamate ionotropic receptor kainate type subunit 3)
- grik4 (glutamate ionotropic receptor kainate type subunit 4)
- grik5 (glutamate ionotropic receptor kainate type subunit 5)
- grik6 (glutamate receptor, ionotropic, kainate 6)
- grin1a (glutamate ionotropic receptor NMDA type subunit 1a)
- grin2aa (glutamate ionotropic receptor NMDA type subunit 2A a)
- grin2ab (glutamate ionotropic receptor NMDA type subunit 2A b)
- grin2ba (glutamate ionotropic receptor NMDA type subunit 2B a)
- grin2bb (glutamate ionotropic receptor NMDA type subunit 2B b)
- grin2ca (glutamate receptor, ionotropic, N-methyl D-aspartate 2Ca)
- grin2cb (glutamate ionotropic receptor NMDA type subunit 2C b)
- grin2da (glutamate ionotropic receptor NMDA type subunit 2D a)
- grin2db (glutamate ionotropic receptor NMDA type subunit 2D b)
- grin3a (glutamate ionotropic receptor NMDA type subunit 3A)
- si:ch211-251b21.1 (si:ch211-251b21.1)
- si:ch211-264f5.8 (si:ch211-264f5.8)
